GO term: SAGA complex
Species: Drosophila melanogaster
Database: Gene Ontology annotations
Description: A SAGA-type histone acetyltransferase complex that deubiquitinates H2A and/or H2B. This complex is organized into several functional submodules: a structural core including the activator binding module and consisting of ADA1 or a homolog, members of the SPT and TAF protein families as well as promotor recruitment factor TRRAP/TRA1, a histone acetyltransferase (HAT) module consisting of GCN5/KAT2A or PCAF/KAT2B, ADA2, ADA3/NGG1, and SGF29 or homologues thereof, a histone deubiquitinase (DUB) module consisting of ATXN7/SGF73, ATXN7L3/SGF11, ENY2/SUS1 and USP22/UBP8 or homologues thereof, and in some taxa a splicing module consisting of SF3B3 and SF3B5 or homologues thereof (not in fungi). In budding yeast also contains Spt8 which distinguishes it from SAGA-like (SLIK) complex (GO:0046695).
Identifier: GO:0000124
Synonyms: Spt-Ada-Gcn5-acetyltransferase complex
Parent terms: is a SAGA-type complex; is a peptidase complex
Aspect: cellular component
Evidence codes: IBA biological aspect of ancestor; IDA direct assay; IEA electronic annotation; IPI physical interaction; NAS non-traceable author statement

Genes annotated directly (26):
- Ada1-1 (transcriptional Adaptor 1-1): part of, IDA PMID:16980620; IDA PMID:21764853; NAS PMID:33004486; IBA; 1 more
- Spt7 (Spt7): part of, IDA PMID:16980620; IDA PMID:21764853; NAS PMID:33004486; IEA
- not (non-stop): part of, IDA PMID:18188155; IDA PMID:21764853; NAS PMID:33004486
- Taf9 (TBP-associated factor 9): part of, IPI with Ada3 PMID:12697829; IPI with Ada2b PMID:12697829; IPI with Spt3 PMID:12697829; IDA PMID:16980620; 3 more
- mia (meiosis I arrest): part of, IEA
- Ada3 (transcriptional Adaptor 3): part of, IPI with Spt3 PMID:16428443; IDA PMID:16980620; IDA PMID:21764853; NAS PMID:33004486; 1 more
- Gcn5 (Gcn5 acetyltransferase): part of, IDA PMID:16980620; IDA PMID:21764853; NAS PMID:33004486
- CG15160 (uncharacterized protein): part of, IEA
- Ada1-2 (transcriptional Adaptor 1-2): part of, IDA PMID:16980620; IDA PMID:21764853; NAS PMID:33004486; IBA; 1 more
- e(y)2 (enhancer of yellow 2): part of, IDA PMID:18034162; IPI with Gcn5 PMID:18034162; IPI with Taf10 PMID:18034162; IPI with Ada2b PMID:18034162; 5 more
- Sgf29 (SAGA-associated factor 29kDa): part of, IDA PMID:16980620; IDA PMID:21764853; NAS PMID:33004486; IEA; 1 more
- Atxn7 (Ataxin 7): part of, IDA PMID:21764853; IDA PMID:24493646; NAS PMID:33004486
- Sf3b3 (Splicing factor 3b subunit 3): part of, IDA PMID:27185460; NAS PMID:33004486
- Spt20 (Spt20): part of, IDA PMID:21764853; NAS PMID:33004486; IEA; IBA
- wda (will decrease acetylation): part of, IDA PMID:16980620; IDA PMID:21764853; NAS PMID:33004486; IBA
- Spt3 (Spt3): part of, IDA PMID:16980620; IDA PMID:21764853; NAS PMID:33004486
- e(y)2b (enhancer of yellow 2b): part of, IEA; IBA
- Sf3b5 (Splicing factor 3b subunit 5): part of, IDA PMID:27185460; NAS PMID:33004486
- Taf12 (TBP-associated factor 12): part of, IDA PMID:16980620; IDA PMID:21764853; NAS PMID:33004486; IEA
- Taf10 (TBP-associated factor 10): part of, IBA
- Ada2b (transcriptional Adaptor 2b): part of, IPI with Spt3 PMID:12697829; IPI with Nipped-A PMID:12697829; IDA PMID:16980620; IDA PMID:21764853; 2 more
- Saf6 (SAGA factor-like TAF6): part of, IDA PMID:21764853; NAS PMID:33004486; IEA
- Taf10b (TBP-associated factor 10b): part of, IDA PMID:16980620; IDA PMID:21764853; NAS PMID:33004486; IBA
- Sgf11 (SAGA associated factor 11kDa): part of, IDA PMID:18188155; IDA PMID:21764853; NAS PMID:33004486; IEA
- Nipped-A (Nipped-A): part of, IDA PMID:16980620; IDA PMID:21764853; NAS PMID:33004486; IBA
- Taf6 (TBP-associated factor 6): part of, IEA
